Organism: Saccharomyces cerevisiae S288C
Source: Saccharomyces Genome Database phenotype annotations

Genes whose perturbation gives this phenotype (207):
- AAT2: null, systematic mutation set PMID:17314395
- AFG3: null, systematic mutation set PMID:17314395
- ALG5: null, systematic mutation set PMID:17314395
- ARF1: null, systematic mutation set PMID:17314395
- ARV1: null, systematic mutation set PMID:17314395
- ATG10: null, systematic mutation set PMID:17314395
- ATG15: null, systematic mutation set PMID:17314395
- ATX1: null, systematic mutation set PMID:17314395
- BST1: null, systematic mutation set PMID:17314395
- BUD31: null, systematic mutation set PMID:17314395
- CAL4: null, systematic mutation set PMID:17314395
- CBP2: null, systematic mutation set PMID:17314395
- CDC50: null, systematic mutation set PMID:12754197; null, systematic mutation set PMID:17314395
- CHC1: null, systematic mutation set PMID:17314395
- CKB2: null, systematic mutation set PMID:17314395; null, homozygous diploid, systematic mutation set PMID:24360837
- CLA4: null, systematic mutation set PMID:17314395
- COA6: null, systematic mutation set PMID:17314395
- COG6: null, systematic mutation set PMID:12754197; null, systematic mutation set PMID:17314395
- CPR7: null, systematic mutation set PMID:17314395
- CRR1: null, systematic mutation set PMID:17314395
- CSM1: null, systematic mutation set PMID:17314395
- CSR2: null, systematic mutation set PMID:17314395
- CTF18: null, systematic mutation set PMID:17314395
- DBP7: null, systematic mutation set PMID:17314395
- DFG10: null, heterozygous diploid, systematic mutation set PMID:24360837
- DHH1: null, systematic mutation set PMID:17314395
- DLD2: null, systematic mutation set PMID:17314395
- DRS2: null, systematic mutation set PMID:17314395
- DUG2: null, heterozygous diploid, systematic mutation set PMID:24360837
- DYN3: null, systematic mutation set PMID:12754197
- ECM12: null, systematic mutation set PMID:17314395
- ECM30: null, systematic mutation set PMID:17314395
- ECM7 (Ecm7p): null, systematic mutation set PMID:17314395
- EFM2: null, heterozygous diploid, systematic mutation set PMID:24360837
- EIS1: null, systematic mutation set PMID:17314395
- ELG1: null, systematic mutation set PMID:12754197; null, systematic mutation set PMID:17314395
- ELO2 (fatty acid elongase ELO2): null, systematic mutation set PMID:17314395; null, heterozygous diploid, systematic mutation set PMID:24360837
- EPS1: null, systematic mutation set PMID:17314395
- ERG2: null, systematic mutation set PMID:17314395
- ERG24: null, systematic mutation set PMID:12754197; null, systematic mutation set PMID:17314395
- ERG3: null, systematic mutation set PMID:12754197
- ERG4: null, systematic mutation set PMID:17314395
- ERG5: null, systematic mutation set PMID:17314395
- ERG6: null, systematic mutation set PMID:12754197; null, systematic mutation set PMID:17314395
- FAA4: null, systematic mutation set PMID:17314395
- GAD1: null, systematic mutation set PMID:17314395
- GCN5: null, systematic mutation set PMID:17314395
- GIP1: null, systematic mutation set PMID:17314395
- GIS4: null, systematic mutation set PMID:17314395
- GLY1: null, systematic mutation set PMID:17314395
- GON7 (chromatin DNA-binding EKC/KEOPS complex subunit GON7): null, systematic mutation set PMID:17314395
- GTO3: null, systematic mutation set PMID:17314395
- GUP1: null, systematic mutation set PMID:17314395
- HCM1: null, systematic mutation set PMID:17314395
- HFI1: null, systematic mutation set PMID:17314395
- HMX1: null, systematic mutation set PMID:17314395
- HOC1: null, systematic mutation set PMID:17314395
- HOF1: null, systematic mutation set PMID:17314395
- HUB1: null, systematic mutation set PMID:17314395
- INO1: null, systematic mutation set PMID:17314395
- INP51: null, systematic mutation set PMID:17314395
- IPT1: null, homozygous diploid, systematic mutation set PMID:24360837
- ISA1: null, systematic mutation set PMID:17314395
- ISM1: null, systematic mutation set PMID:17314395
- ITR2: null, systematic mutation set PMID:17314395
- IZH4: null, systematic mutation set PMID:17314395
- LAM1: null, systematic mutation set PMID:12754197
- LCB1: null, heterozygous diploid, systematic mutation set PMID:24360837
- LCB3 (sphinganine kinase LCB3): null, systematic mutation set PMID:17314395
- LEM3: null, systematic mutation set PMID:12754197; null, systematic mutation set PMID:17314395
- LHS1: null, systematic mutation set PMID:17314395
- LOC1: null, systematic mutation set PMID:17314395
- MAK10: null, systematic mutation set PMID:17314395
- MAL13: null, systematic mutation set PMID:17314395
- MCK1: null, systematic mutation set PMID:17314395
- MET14: null, systematic mutation set PMID:17314395
- MET18: null, systematic mutation set PMID:17314395
- MET3: null, systematic mutation set PMID:17314395
- MFT1: null, homozygous diploid, systematic mutation set PMID:24360837
- MMM1: null, systematic mutation set PMID:17314395
- MMR1: null, systematic mutation set PMID:17314395
- MOT2: null, systematic mutation set PMID:17314395
- MRPL50: null, systematic mutation set PMID:17314395
- MRPS8 (mitochondrial 37S ribosomal protein uS8m MRPS8): null, systematic mutation set PMID:17314395
- MRX1: null, systematic mutation set PMID:17314395
- NBP2: null, systematic mutation set PMID:12754197; null, systematic mutation set PMID:17314395
- NDJ1: null, systematic mutation set PMID:17314395
- NEM1: null, systematic mutation set PMID:17314395
- NEO1: null, heterozygous diploid, systematic mutation set PMID:24360837
- NIS1: null, systematic mutation set PMID:17314395
- NUP53: null, systematic mutation set PMID:17314395
- OGG1 (8-oxoguanine glycosylase OGG1): null, systematic mutation set PMID:17314395
- OPI1 (transcriptional regulator OPI1): null, systematic mutation set PMID:12754197; null, systematic mutation set PMID:17314395
- OTU2: null, systematic mutation set PMID:17314395
- OXA1: null, homozygous diploid, systematic mutation set PMID:24360837
- PAI3: null, systematic mutation set PMID:12754197; null, systematic mutation set PMID:17314395
- PAT1 (deadenylation-dependent mRNA-decapping factor PAT1): null, heterozygous diploid, systematic mutation set PMID:24360837
- PCL6: null, systematic mutation set PMID:17314395
- PCL9: null, systematic mutation set PMID:17314395
- PDR5: null, systematic mutation set PMID:12754197; null, systematic mutation set PMID:17314395
- PEP12: null, homozygous diploid, systematic mutation set PMID:24360837
- PEP3: null, systematic mutation set PMID:17314395
- PET117: null, systematic mutation set PMID:17314395
- PET309: null, homozygous diploid, systematic mutation set PMID:24360837
- PHO89: null, heterozygous diploid, systematic mutation set PMID:24360837
- PIK1: null, heterozygous diploid, systematic mutation set PMID:24360837
- PLB3: null, systematic mutation set PMID:17314395
- PMR1: null, systematic mutation set PMID:12754197; null, systematic mutation set PMID:17314395
- PTC1 (type 2C protein phosphatase PTC1): null, systematic mutation set PMID:12754197; null, systematic mutation set PMID:17314395
- QDR3: null, systematic mutation set PMID:17314395
- RAD18 (E3 ubiquitin-protein ligase RAD18): null, systematic mutation set PMID:17314395
- RAD26: null, systematic mutation set PMID:17314395
- RAI1 (decapping nuclease): null, systematic mutation set PMID:12754197
- RAV1 (Rav1p): null, systematic mutation set PMID:17314395
- RBK1: null, heterozygous diploid, systematic mutation set PMID:24360837
- RCY1: null, systematic mutation set PMID:12754197
- REF2: null, systematic mutation set PMID:17314395
- RFX1: null, systematic mutation set PMID:17314395
- RIC1: null, systematic mutation set PMID:17314395
- RKM3 (protein-lysine N-methyltransferase): null, systematic mutation set PMID:17314395
- RKR1 (ubiquitin-protein ligase RKR1): null, systematic mutation set PMID:17314395
- RPL4A: null, systematic mutation set PMID:17314395
- RPS0B: null, systematic mutation set PMID:17314395
- RPS10A: null, systematic mutation set PMID:17314395
- RPS17A: null, systematic mutation set PMID:17314395
- RPS24A: null, systematic mutation set PMID:17314395
- RPS25A: null, systematic mutation set PMID:17314395
- RRN10: null, systematic mutation set PMID:12754197; null, systematic mutation set PMID:17314395
- RSC6: null, heterozygous diploid, systematic mutation set PMID:24360837
- RSM7: null, systematic mutation set PMID:17314395
- RTF1: null, systematic mutation set PMID:12754197; null, systematic mutation set PMID:17314395
- SAC1 (phosphatidylinositol-3-phosphatase SAC1): null, systematic mutation set PMID:12754197; null, systematic mutation set PMID:17314395
- SCO1: null, homozygous diploid, systematic mutation set PMID:24360837
- SDD2: null, systematic mutation set PMID:17314395
- SEC4: null, heterozygous diploid, systematic mutation set PMID:24360837
- SER2 (phosphoserine phosphatase): null, systematic mutation set PMID:17314395
- SFP1: null, systematic mutation set PMID:17314395
- SIN4: null, systematic mutation set PMID:17314395
- SIP3: null, systematic mutation set PMID:17314395
- SLI15: null, systematic mutation set PMID:17314395
- SLT2: null, systematic mutation set PMID:12754197; null, systematic mutation set PMID:17314395
- SNF5: null, systematic mutation set PMID:17314395
- SNF6: null, systematic mutation set PMID:17314395
- SRB8: null, systematic mutation set PMID:17314395
- SRO7: null, systematic mutation set PMID:17314395
- SSH1 (Ssh1p): null, heterozygous diploid, systematic mutation set PMID:24360837
- SUR1: null, homozygous diploid, systematic mutation set PMID:24360837
- SUT2: null, systematic mutation set PMID:17314395
- SWF1: null, systematic mutation set PMID:12754197
- SWI3 (Swi3p): null, systematic mutation set PMID:12754197; null, systematic mutation set PMID:17314395
- TAT1: null, systematic mutation set PMID:17314395
- TCB1: null, systematic mutation set PMID:17314395
- TCD1: null, systematic mutation set PMID:17314395
- TCM62: null, systematic mutation set PMID:17314395
- TFS1: null, systematic mutation set PMID:17314395
- THO2: null, systematic mutation set PMID:17314395
- THP1 (Thp1p): null, systematic mutation set PMID:17314395
- TIM54: null, heterozygous diploid, systematic mutation set PMID:24360837
- TMA22: null, systematic mutation set PMID:17314395
- TOS1: null, systematic mutation set PMID:17314395
- TRS33: null, homozygous diploid, systematic mutation set PMID:24360837
- TRS65: null, homozygous diploid, systematic mutation set PMID:24360837
- TVP23: null, homozygous diploid, systematic mutation set PMID:24360837
- UAF30: null, systematic mutation set PMID:17314395
- UBP15: null, systematic mutation set PMID:17314395
- UGA3: null, systematic mutation set PMID:12754197; null, systematic mutation set PMID:17314395
- VMA1: null, systematic mutation set PMID:12754197
- VMA13: null, systematic mutation set PMID:12754197; null, systematic mutation set PMID:17314395
- VMA3: null, systematic mutation set PMID:12754197; null, systematic mutation set PMID:17314395
- VMA5: null, systematic mutation set PMID:17314395
- VMA7: null, systematic mutation set PMID:17314395
- VMA9: null, systematic mutation set PMID:17314395
- VPS1: null, systematic mutation set PMID:17314395
- VPS16: null, systematic mutation set PMID:12754197
- VPS20: null, systematic mutation set PMID:17314395
- VPS45: null, systematic mutation set PMID:12754197
- VPS54: null, systematic mutation set PMID:17314395
- VPS65: null, systematic mutation set PMID:12754197
- VPS74 (Vps74p): null, homozygous diploid, systematic mutation set PMID:24360837
- VSB1: null, systematic mutation set PMID:17314395
- YBR032W: null, systematic mutation set PMID:17314395
- YBR284W: null, heterozygous diploid, systematic mutation set PMID:24360837
- YCR049C: null, heterozygous diploid, systematic mutation set PMID:24360837
- YCR050C: null, heterozygous diploid, systematic mutation set PMID:24360837
- YCR087C-A (uncharacterized protein): null, systematic mutation set PMID:17314395
- YCR087W: null, systematic mutation set PMID:17314395
- YDJ1: null, systematic mutation set PMID:17314395
- YDL032W: null, homozygous diploid, systematic mutation set PMID:24360837
- YDR230W: null, homozygous diploid, systematic mutation set PMID:24360837
- YEL045C: null, systematic mutation set PMID:17314395
- YGL199C: null, homozygous diploid, systematic mutation set PMID:24360837
- YGR290W: null, systematic mutation set PMID:17314395
- YIH1: null, heterozygous diploid, systematic mutation set PMID:24360837
- YIP4: null, homozygous diploid, systematic mutation set PMID:24360837
- YIP5: null, homozygous diploid, systematic mutation set PMID:24360837
- YJR015W: null, systematic mutation set PMID:17314395
- YKE2: null, systematic mutation set PMID:17314395
- YKL118W: null, systematic mutation set PMID:17314395
- YLR444C: null, systematic mutation set PMID:17314395
- YML094C-A: null, systematic mutation set PMID:17314395
- YMR090W (uncharacterized protein): null, systematic mutation set PMID:17314395
- YMR155W: null, systematic mutation set PMID:17314395
- YOL163W: null, systematic mutation set PMID:17314395
- YOR200W: null, systematic mutation set PMID:17314395; null, homozygous diploid, systematic mutation set PMID:24360837
- YOR292C: null, systematic mutation set PMID:17314395
- YPK1: null, systematic mutation set PMID:12754197
- YPL182C: null, systematic mutation set PMID:17314395

Phenotype: resistance to chemicals: decreased (amiodarone)
Parent terms: is a resistance to chemicals: decreased
